# complex cortical dysplasia with other brain malformations 7

Organism: Rattus norvegicus
Source: Rat Genome Database disease ontology annotations
Evidence codes: ISO sequence orthology; ISS sequence or structural similarity

A complex cortical dysplasia with other brain malformations that is characterized by abnormalities in coritcal brain development that has material basis in autosomal dominant inheritance of heterozygous mutation in the tubulin beta 2B class IIb (TUBB2B) gene on chromosome 6p25.

Genes annotated directly (1):
- Tubb2b (tubulin, beta 2B class IIb): ISO from OMIM; ISO from ClinVar PMID:18414213; ISS from MouseDO

Identifier: DOID:0090132
Synonyms: CDCBM7; PMGYSA; polymicrogyria due to TUBB2B mutation; polymicrogyria, symmetric or asymmetric; TUBB2B-RELATED CORTICAL MALFORMATION
Parent terms: is a autosomal dominant disease; is a complex cortical dysplasia with other brain malformations
